Organism: Homo sapiens
Source: Probes & Drugs

Targets (7):
- ATM (ATM serine/threonine kinase): biochemical pActivity 4.95
- HSD17B10 (hydroxysteroid 17-beta dehydrogenase 10): biochemical pActivity 5.2
- CASP1 (caspase 1): biochemical pActivity 5.5
- GLA (galactosidase alpha): biochemical pActivity 4.95
- MAPK1 (mitogen-activated protein kinase 1): biochemical pActivity 4.97
- CASP7 (caspase 7): biochemical pActivity 5.5
- KDM4E (lysine demethylase 4E): biochemical pActivity 4.85

Compound: PD227741
